GO term: 3-dehydrosphinganine reductase activity
Species: Xenopus laevis
Database: Gene Ontology annotations
Description: Catalysis of the reaction: NADP+ + sphinganine = 3-dehydrosphinganine + H+ + NADPH.
Identifier: GO:0047560
Parent terms: is a oxidoreductase activity, acting on the CH-OH group of donors, NAD or NADP as acceptor
Aspect: molecular function
Evidence codes: IEA electronic annotation

Genes annotated directly (1):
- kdsr.L (3-ketodihydrosphingosine reductase L homeolog): enables, IEA
